MP_ABNORMAL_HAIR_FOLLICLE_MELANOCYTE_MORPHOLOGY
Mus musculus, MSigDB 2026.2.Mm, Mammalian Phenotype Ontology

any structural anomaly of the cells that produce pigment in the hair follicles

Exact source: MP:0004381

Members (15):
Adamts20, Bcl2, Eda, Ednrb, Elovl3, Krt17, Lef1, Lyst, Mc1r, Mitf, Mlana, Mpzl3, Myo5a, Sox10, Tyr
